# Coagulation Cascade

Organism: Homo sapiens
Source: Enrichr library Elsevier Pathway Collection
Set type: genes taking part in a curated pathway
Resource: http://www.transgene.ru/disease-pathways/

Genes (23):
- F10 (coagulation factor X)
- F11 (coagulation factor XI)
- F12 (coagulation factor XII)
- F13A1 (coagulation factor XIII A chain)
- F2 (coagulation factor II, thrombin)
- F3 (coagulation factor III, tissue factor)
- F5 (coagulation factor V)
- F7 (coagulation factor VII)
- F8 (coagulation factor VIII)
- F9 (coagulation factor IX)
- FGL2 (fibrinogen like 2)
- KLKB1 (kallikrein B1)
- KNG1 (kininogen 1)
- PLAT (plasminogen activator, tissue type)
- PLG (plasminogen)
- PROC (protein C, inactivator of coagulation factors Va and VIIIa)
- PROS1 (protein S)
- PROZ (protein Z, vitamin K dependent plasma glycoprotein)
- SERPINA10 (serpin family A member 10)
- SERPINC1 (serpin family C member 1)
- TFPI (tissue factor pathway inhibitor)
- THBD (thrombomodulin)
- VKORC1 (vitamin K epoxide reductase complex subunit 1)
